Organism: Mus musculus
Source: miEAA, NPInter mature

microRNAs (3):
mmu-miR-1251-5p, mmu-miR-29b-3p, mmu-miR-29c-3p

microRNA set: NONMMUG043917
